Organism: Schizosaccharomyces pombe
Source: PomBase single-locus phenotype annotations

Genes whose perturbation gives this phenotype (6):
- tea4 (tip elongation aberrant protein Tea4): ppc89-GFP-tea4 (fusion_or_chimera, Not assayed or wild type, microscopy) PMID:21703453
- orb6 (serine/threonine protein kinase Orb6): orb6-as1 (amino_acid_mutation, Not assayed or wild type, microscopy) PMID:29290560
- gap1 (GTPase-activating protein Gap1): gap1delta (deletion, microscopy) PMID:29453312
- for3 (formin For3): for3delta (deletion, microscopy) PMID:39012625
- myo1 (myosin I myo1): myo1+ (wild_type, Overexpression, microscopy) PMID:19808887
- mto1 (gamma tubulin complex linker Mto1): mto1delta (deletion, microscopy) PMID:15772152

Phenotype: protein mislocalized to lateral cell cortex
A cell phenotype observed in the vegetative growth phase of the life cycle in which a protein that is not normally found at the lateral cell cortex is observed there. The lateral cell cortex is the region directly beneath the plasma membrane of the lateral portion of the cell.
Identifier: FYPO:0004730
Synonyms: ectopic protein localization to lateral cell cortex; protein mislocalised to lateral cell cortex; protein mislocalised to lateral cell cortex during vegetative growth; protein mislocalized to lateral cell cortex during vegetative growth; protein mislocalized to lateral cortex
Parent terms: is a mislocalized protein during vegetative growth
